# autosomal dominant intellectual developmental disorder 35

Organism: Homo sapiens
Source: Rat Genome Database disease ontology annotations
Evidence codes: IAGP association of genotype and phenotype

An autosomal dominant intellectual developmental disorder that has material basis in an autosomal dominant mutation of the PPP2R5D gene on chromosome 6p21.1.

Genes annotated directly (1):
- PPP2R5D (protein phosphatase 2 regulatory subunit B'delta): IAGP from ClinVar; IAGP from OMIM; IAGP from ClinVar PMID:19344873; 6 more

Identifier: DOID:0070065
Synonyms: autosomal dominant mental retardation 35; autosomal dominant non-syndromic intellectual disability 35; HJS1; Houge-Janssens syndrome 1; INTELLECTUAL DISABILITY-MACROCEPHALY-HYPOTONIA-BEHAVIORAL ABNORMALITIES SYNDROME; MRD35
Parent terms: is a autosomal dominant intellectual developmental disorder; is a Houge-Janssens Syndrome
